Organism: Homo sapiens
Source: Enrichr library Rummagene transcription factors
Set type: gene sets mined from supplementary tables of open-access papers
Resource: https://rummagene.com/

Genes (921):
CIRBP, SVBP, COL6A2, KLHL17, TAF11, JAG1, SEMA6A, FBP2, KBTBD12, SLC36A1, TMEM132B, ETV4, CASZ1, GPRIN1, MUL1, ELN, TXNRD1, ITLN1, TRAPPC2L, ZMIZ1, CSMD2, COPS3, ARFGAP2, PLEKHM2, AXL,
ALDH4A1, FMOD, CEBPG, WDR82, AKIRIN2, CX3CL1, DCX, NKD2, CASQ1, ADRA1D, ECEL1, CSGALNACT1, MKNK2, DTYMK, PIEZO1, CSNK1G2, LHX2, AXIN2, ADCY5, PCSK6, CA2, VASH1, PDGFRB, CDKN1B, SF3A2,
PCBP3, MVD, NHS, SRC, ECI1, E4F1, BTBD6, BAIAP2, PLSCR1, COL1A1, ST8SIA4, SLC6A8, IDH3G, MED16, SACK1D, NOC4L, TRAM2, IGDCC3, LHX6, DIO2, KCNE4, STK39, EFNA2, DPYSL4, PRSS56,
RXRA, SHB, SAPCD2, YPEL3, ZNHIT3, TWF2, ALS2CL, ENC1, KIF26A, CCDC167, TCERG1L, ZNF784, ELP6, DOT1L, CHRDL1, HPCAL1, ITM2A, TRIP13, CBX8, ZFYVE21, NEUROG2, TSPAN4, PWP2, TBX2, TCF3,
RTN2, CACNB1, PACSIN3, SSBP3, KIFC2, ACER3, CDK11A, ZNF768, PPP1R37, U2AF2, SLC4A3, CDKN2A, PDIA2, GPR137B, GRK5, PEA15, ADCK5, CCDC6, SCAP, ITPK1, TBX5, TMEM255A, TREX1, FAM78A, FOXN2,
ZNF691, TRIM2, NES, TSPAN17, UBAC1, FAAP100, FADD, RECQL4, B4GALT7, ABLIM3, RAB1A, TSKU, ADAR, SLC6A6, NOL10, LRRC37A2, GFUS, RTL1, CACNA1I, DPP7, PLXDC2, NOL4L, SAC3D1, ELFN1, PIP4K2B,
PHYHIPL, SRPK3, LAMC3, FBXW5, SMAP1, CKS1B, KCNA3, WNT11, SEMA6B, DRAXIN, NFKBIE, SPINDOC, KDELR3, STK11, TMEM87B, MDH2, FGFRL1, SLC39A3, FREM2, LMO1, GJC1, MTHFD1L, DLG5, PANK4, SLC2A6,
IQGAP2, MAPK8IP1, CEMIP, PLEKHG5, SAMD14, RAP1GAP, CRYM, MEST, SALL3, ADGRG1, ACSF3, CNIH2, LRRC37B, TK1, PDZRN4, RASL10A, HGS, ASTN1, EIF4A3, NOC2L, KIF21B, TPRN, BSG, PGF, NRARP,
MTSS1, TAFA5, DDX52, PMP2, MIIP, TOLLIP, ADGRA2, PTHLH, KCNJ4, GPR153, BCL11A, CBX4, GPX3, PRRX1, DOCK1, FOXG1, ATAD3A, RFC2, WNT5A, RND3, VSNL1, PCP4L1, VEGFA, ZNF629, ADRA2C,
INSYN1, BMPER, DYRK1B, CDC42EP3, F2RL2, SLC6A3, PEMT, KIF18B, HTRA3, ZEB2, TNFRSF1B, RNF207, PCDH12, PLCH2, PPP1R12C, MT2A, GUK1, LRP5, GRM3, MAPT, SEMA7A, UBAP2L, TRIQK, FLRT2, PFKL,
NGFR, MAGI3, NPAS2, ZNF521, TLX1, MYO1D, TRPV3, DPP9, PRDM16, KIF1A, SFN, SNAP25, ARL6IP5, LRRC32, RARA, TNC, INTS11, ICOSLG, ISYNA1, LUM, CAMK2B, EXOC7, JUND, DEPDC1B, CUX2,
DNER, UNC45A, LDLR, GINS2, SH3BP2, GAREM2, FHDC1, ISOC1, COMT, CAMK2N1, MLLT1, FOXF2, TMTC2, SPRED2, THBS1, NFAT5, GDF10, CCND2, TIGD5, OLFML2A, DLK1, ZBTB18, KDM4B, CHST10, TNFAIP6,
TMEM74B, PTP4A3, SH3RF1, RIMS3, MEX3D, CHMP1A, NRP1, LTBP2, ACAN, GTPBP2, NRXN1, LIMA1, ABTB2, ATAD3C, GRHL3, VWA1, HEXB, NAA40, SLC6A11, LDB2, ADORA2B, SLC25A51, MANF, KIF14, HYAL3,
RGS16, ITGA9, IGF2, TPM3, LMNB2, MAD2L2, ARHGAP42, SLC1A2, ATP11A, LYN, CACNA2D2, EDA, PODXL2, SUCLG1, FAM222A, MATCAP1, FURIN, INHBB, RORB, CACNA1G, ACP2, NCEH1, STK25, LMX1B, LPL,
CBARP, FBXL19, ZFHX4, ANKFY1, MCF2L, RAB39A, LRRTM4, NRCAM, VPS9D1, SLC8B1, ANKRD65, KIF5B, HOOK1, TP73, KSR2, KCNH7, FBXO31, ILRUN, EPHA2, ARNT2, SPRY4, UCKL1, CYRIB, TBC1D9, CRABP2,
RRM2, TMC6, HDAC4, CLCN2, ZNF423, SHC1, CSPG4, EEF1D, NXN, CMTR2, TSC22D3, CACNA1C, DVL1P1, HIC1, ITGB1, WFIKKN2, LRP8, TMEM51, LFNG, ADAM17, ATXN7L3, SALL1, MFN2, MLST8, TLE3,
RASSF1, SLC35F6, TICRR, ACOT7, SLC35E4, NCOA5, LIF, FAM184B, MAPKAPK3, NUDT16L1, SLC7A10, TNIP1, BLM, PUF60, PCDH1, HS6ST1, MXRA8, DIRAS1, COL18A1, INTS1, OPRK1, TNFRSF25, TTBK1, TPX2, SYT7,
SCMH1, LRRC3, FIZ1, TLE1, DHPS, PEF1, CHL1, SACK1G, CCND1, INKA2, CACTIN, LRP4, REXO1, ADAM19, ATAD3B, HS3ST3B1, NALF2, SPRING1, WIZ, TBX15, IGFBP4, LAMA4, TBCC, RYK, COX10,
LNX1, TPTEP2-CSNK1E, TMED9, CNNM3, MGLL, GPR85, ETV3, ABLIM2, INKA1, SAP130, GLRX3, EMC6, PRXL2B, TRIM69, EFNA5, CISH, CACNA1H, ALPL, VAV2, DVL1, C3, MERTK, STON2, GOLGA7B, SPNS2,
SBNO2, IBA57, TBC1D16, PLIN3, TMEM115, AURKAIP1, PTPN18, BRINP2, SDC1, MUC2, MAST2, PARVA, ZNF362, DIO3, PLEKHJ1, POC1A, PTK7, RPL28, PDE6D, LINGO1, INPP5A, UBE2Z, CA11, QSOX1, B3GALT1,
COA8, SREBF2, SPAST, HDGFL2, CDH5, NPRL2, LMOD1, MCUR1, TPSAB1, FZR1, COMMD9, TMEM151B, PDIA6, TIPE1, FOXP4, SLC26A11, FJX1, DGAT1, ATF4, CRACDL, SSR4, NELFA, TRIP10, MCM2, SLC2A1,
NGF, ITLN2, MEGF6, RAB40C, GGT5, PDE10A, GABRD, PID1, PREX1, NYAP1, PBX3, SCARA3, MYO3A, PHLDA3, SHTN1, SGIP1, TPBG, MMP17, FZD2, NEK6, TMSB4X, FRMD4A, AMOTL2, SEMA3F, PAXX,
VAT1L, INO80E, AKT1, SPRY1, TMEM39B, L3MBTL4, GPT, TMTC4, COLGALT2, TSPAN7, TNPO2, TIFA, RERG, PHF20, HAPLN1, KCNQ3, CALD1, MT1X, RAB33A, DUSP9, ASB1, AIF1L, PHF13, TRAF7, WRAP73,
ECE1, CLU, LRRC37A3, RNF40, MFNG, RCBTB1, CHST1, FCHSD1, LAMTOR5, LCORL, RNPS1, EFNA4, CDCA4, GNB1, GPC1, TBX1, FANCL, SSTR2, AFAP1L2, LEMD1, AP2A2, ATP6V1H, EPHB4, HIGD1B, ARFGEF3,
PDZRN3, MAEA, RMC1, NCAN, GPC3, EPHB3, SSBP4, RASGRP1, CYYR1, XRCC3, PRELID1, DDX49, GABRA3, NALF1, DPYSL5, OTOF, MAD1L1, MFGE8, CDH22, BTG2, BAP1, BOK, ANK2, KHDC4, TCF4,
LIMK1, TMEM132C, PTN, MAPK7, CLDN10, CD2BP2, CCT3, AGRN, SOAT1, SUZ12, DOLPP1, SDSL, CSNK1E, GNAO1, ASIC2, GPSM1, SMARCC1, TMEM201, KCNC4, TCIRG1, AREL1, SSNA1, LEF1, ELMO2, MRPL14,
SDF4, QDPR, RGS20, LTBP1, CENPA, EDN2, MTCL1, ADGRL2, GLIS2, DOK4, ATPAF2, EFNA1, CBLN4, TRIM9, GPBP1L1, MID1, SORCS2, RCOR2, MFAP2, MT3, ZBTB49, UBIAD1, ARHGAP1, TMX1, PDGFRA,
ADAM12, MIDN, AKAP12, TMUB2, BRI3BP, GADD45A, TMEM63B, NOTCH3, ZNF185, PIM3, CPTP, CCDC137, NEFH, MAP2K2, PMEPA1, PYGO2, SAMD8, POMGNT1, STARD10, SLC52A1, EPN2, WASHC5, AIMP2, ANAPC13, VPS28,
MIF, BRSK2, QSOX2, RNF103, ADAMTS2, SOCS3, CABP7, PALM, DUSP16, ENPP1, NTN1, PCDH8, FGF18, ST8SIA2, EPPK1, FAT4, RHOB, LRRC37A, SEZ6L, LRRC75A, ZC3H18, IRF2BP2, STIP1, LRRC42, NIBAN2,
ARHGAP4, POU3F2, SP5, FNTB, YRDC, ABHD15, ATAD2, KCTD5, UBE2S, KIF26B, JAG2, PSMG3, SLC35H1, GLUL, CTTNBP2NL, ADAMTS19, MIDEAS, CDH23, DDX41, HES3, COPG2, C2CD4C, CHURC1-FNTB, EIF4EBP1, MTA1,
ARHGAP45, NRIP1, CDKN2B, TPSB2, GATD3, DACT1, MYH9, RABEP2, LMO4, CAMK2D, CBX2, PNMA3, RBPMS2, MAMDC4, ITPRIPL1, FOXO6, UBE2J2, TNFSF10, KCNK5, CSPG5, KLHL20, DEDD2, NECTIN1, OLFM1, ARHGEF3,
DPF2, TRIB1, SPINT2, GPR4, LSM7, PMPCA, UPF1, CPSF1, MED10, CCL2, AHR, EMP3, MEX3A, EPHB2, FLT1, DLL4, CDK11B, ATP5F1D, GTF2IRD1, ZFPM1, TSPAN33, SLC25A52, EBF4, THAP12, SEMA5A,
NTAQ1, FTL, GCA, SLC12A7, YIF1B, DMAC2, LZTS1, NDUFAF4, DCLK2, SLC22A23, SEMA5B, HS3ST3A1, GULP1, MAFK, MAGED2, PC, SLC9A3, SIK1, HMGN3, TNFRSF18, ALAS1, ST8SIA3, ATP8A1, CASKIN1, NCAPG2,
ARAP3, KCND3, CMIP, TMEM250, CCDC88C, ZNF697, WBP11, FAM43A, XXYLT1, KCNK3, ZNF710, PLOD1, ZWILCH, SRD5A1, MATN3, SCN8A, MIER2, ERC2, YTHDF2, SNCG, RELT, DTX3, HSF1, LMAN2, PNMA1,
TGM2, KAZN, SERPINH1, LPCAT1, B3GALT6, GJC2, MID1IP1, TBX3, CASKIN2, PPP1R14A, TONSL, TCF25, AP3D1, EPAS1, ZBTB48, PTPRS, ITPKC, BCL2L2, SCARF1, WNT7B, LARGE1, XYLT1, RHBDL1, SNX3, DGCR2,
TTYH3, TRABD, EME2, LRATD1, HAPLN3, CTBP1, GTF2H3, RAB31, COL5A1, UNC5A, ELOVL2, MAN2A2, TNK2, COL6A1, DDRGK1, ARL16, MTHFR, FBXL6, PLCB1, AGBL5, P2RY1, ADAMTSL2, AFMID, AIM2, GPC4,
GUCD1, PPFIA1, FARSA, ABCD1, RRP1B, MICALL2, MDFI, KCNK6, RASL11B, SLC52A2, IL4R, NR2E1, SGTA, HACL2, CLVS2, TXNDC12, PHB1, ELF3, LRRC3B, WSCD1, FGFBP3

Set: PMC5993422-NIHMS922534-supplement-Sup Tables 1-23.xlsx-RELA-EnhancerAssociatedGene-Unnamed 3 RELA
Study: PMC5993422
